GO term: positive regulation of protein modification process
Species: Homo sapiens
Database: Gene Ontology annotations
Description: Any process that activates or increases the frequency, rate or extent of the covalent alteration of one or more amino acid residues within a protein.
Identifier: GO:0031401
Synonyms: up regulation of protein modification; up-regulation of protein modification; upregulation of protein modification
Parent terms: is a regulation of protein modification process; is a positive regulation of protein metabolic process
Regulates: positively regulates protein modification process
Child terms with annotated genes: positive regulation of protein phosphorylation (219); positive regulation of protein deacetylation (2); positive regulation of post-translational protein modification (118); positive regulation of protein acetylation (5); positive regulation of protein lipidation (4); positive regulation of protein geranylgeranylation (1)
Aspect: biological process
Further genes annotated only to more specific terms: 343
Evidence codes: IDA direct assay

Genes annotated directly (1):
- ATG7 (autophagy related 7): acts upstream of or within, IDA PMID:12890687
